# ZFHX3 (zinc finger homeobox 3)

Organism: Homo sapiens
Source: ChEA3 tissue library, urinary
Content: genes co-expressed with the factor in samples of this tissue

Co-expressed genes (300):
REPS2, EGR3, FOXB2, CXXC4, IKBKB, GSG1L, STUM, SP8, ZIC5, FEZF2, HOXC12, RP11-98J23.1, DISP2, SPIDR, PMS2P3, ZNF354B, TBC1D3B, RP11-313P13.4, OR4K6P, ABHD17AP9, TTLL5, EPPK1, NOVA2, SZT2, EXOC6B,
PTCH2, REXO1L3P, SMG1P4, RP11-1415C14.3, ANKRD30BL, HM190170.1, FAM13B, JMJD7-PLA2G4B, ARHGAP12, PGAP1, RREB1, ZNF609, SLC38A9, AOPEP, KDM4B, NKX2-3, AP3B2, KATNIP, MUM1, RP11-356I18.1, ZFPM2, BMP8B, POLR2J2, H4C5, NXPE2P1,
TEP1, TRAPPC12, FAM185BP, NOX5, FOXF2, MICOS10-NBL1, RP11-216M21.1, FGGY, HIPK3, PLEKHG6, ZZEF1, ZNF638, CICP14, KRTAP10-2, OR7A11P, AIFM3, ZNF236, ZNF208, SLC22A25, FAM185A, OBSCN, SPTBN5, H4C16, EFCAB12, KRTAP12-4,
ZSWIM1, GS1-124K5.2, RP11-89M20.1, ELOA3P, H2BC4, ERVW-1, EML2, UBXN7, KDM4C, FAM90A15, MROH4P, SLX4IP, CHMP1B2P, TRPS1, EHMT1, CCDC7, SH3GL1P1, EFCAB3, RP11-19N8.2, VPS13D, FNTA, HMGB3, HYDIN2, H4C3, DNM1P47,
APOOP3, HS3ST4, FBXW7, SCART1, DOCK1, ZNF471, OSBPL10, DPY19L1P2, WDR74, SAPCD2P1, H2AC6, FBXO9, USP17L21, CTD-2336O2.2, ANKS1B, AC005086.3, GOLGA3, TRAPPC9, LRRC74A, SDK1, CTB-159G17.4, PLEKHM1P1, SLC35E2A, ARHGAP10, ST8SIA1,
BCAS3, MCF2L, CEP70, MAP3K5, BSNDP1, SMG1P1, LARGE1, ZNF652, C16orf54, ANKRD13D, ZNF500, LPAR3, SAMD13, RTEL1P1, COL10A1, HLA-DQA1, OAZ2, IGLVI-63, LMBR1L, UBFD1P1, NRSN1, DNAAF9, TSNARE1, PTK2, ZFYVE26,
CLPS, MROH1, RAB37, METTL25, H6PD, TMEM63A, H4C11, PPEF2, DNAH1, NFYAP1, CEP192, ZNF623, KMT2C, GUSBP9, SPATA31A5, CDK13, RP5-901A4.5, RP11-408E5.6, SMG1P3, SHH, SUMF1, NOD1, TRBJ2-2, FAM228B, IGLV3-31,
RP11-705C15.2, VPS13B, TIGD1, CTC-360J11.6, ZNF333, RNF213, RP4-666O22.3, TPRXL, RP11-666A1.7, CARF, RP11-359P18.5, BSNDP4, ARID1B, AP000769.1, GPR137C, CPA1, ZNF124, ACVR2A, FBXO15, APLF, ANKMY1, SLAMF7, PRMT7, SDHAP2, PNLIP,
TRIM38, HMGN1P34, LIMD1, USP17L15, FER1L4, COL5A3, AKR1E2, SLC25A1P2, OR4X1, GSTO2, PLIN4, LCOR, CELA3A, ADGB, EFCAB13, OR4K4P, RCC2P3, ZMAT5, SPTLC3, ASH1L, TCIRG1, EMP2, CCSER1, EHBP1L1, PADI3,
GTF2IRD2B, ADAM32, FBXL17, OMA1, PKD1, NDRG3, DNHD1, CPA2, CTRB2, PKD1P1, USP31, DIP2C-AS1, CTRB1, ICA1L, PHLPP1, SEZ6, ZNF611, ZKSCAN1, ESYT2, INTU, ATP5PD, ACSF3, POM121L6P, ZNF440, MTRFR,
UBR2, BNIP3P6, ITPRIPL2, RP11-124L9.2, ELF2, RP11-752P2.1, SPG11, PLEKHM1, TMTC2, ARFGEF3, TMCC1, LDLRAD4, RASEF, ZNF527, NADSYN1, PCNPP2, H2AC21, HERC1, RP11-17E4.1, PTPRS, SCMH1, PLA2G10, RP11-188C12.2, H2BC8, KYNU,
AL591704.9, RP11-848G14.5, RP11-47I22.4, FRK, SACK1F, MICALL2, GRHL2, AC004980.7, RP11-124L9.1, INSYN2A, ZNF485, SLC30A4, RP11-274B21.1, SIDT1, ZNF81, RP11-21I4.2, DENND2D, PLXNB3, DDHD1, NFX1, PHLDB3, FRY, CTD-2369P2.10, PGM5, SFMBT2
